RING1 (ring finger protein 1) (part 3 of 4)
Homo sapiens, TFLink, small- and large-scale evidence

Targets, continued:
MOS, MOSMO, MOSPD2, MOV10, MOV10L1, MOXD1, MPC1, MPC2, MPDU1, MPDZ, MPG, MPHOSPH10, MPHOSPH6, MPHOSPH9, MPI, MPIG6B, MPLKIP, MPND, MPO, MPP1, MPP2, MPP3, MPPE1, MPPED2, MPST,
MPV17, MPV17L, MPV17L2, MPZ, MPZL1, MPZL2, MPZL3, MR1, MRAP, MRAS, MRC2, MRE11, MREG, MRFAP1, MRFAP1L1, MRGPRX3, MRLN, MRM1, MRM3, MRNIP, MRO, MROH1, MROH2A, MROH2B, MROH5,
MROH6, MROH7, MROH8, MRPL1, MRPL10, MRPL11, MRPL13, MRPL14, MRPL15, MRPL16, MRPL17, MRPL18, MRPL19, MRPL2, MRPL20, MRPL21, MRPL22, MRPL24, MRPL27, MRPL3, MRPL30, MRPL32, MRPL33, MRPL34, MRPL35,
MRPL36, MRPL37, MRPL38, MRPL39, MRPL4, MRPL40, MRPL42, MRPL44, MRPL46, MRPL47, MRPL48, MRPL51, MRPL52, MRPL53, MRPL54, MRPL55, MRPL58, MRPL9, MRPS11, MRPS14, MRPS15, MRPS16, MRPS18A, MRPS18B, MRPS18C,
MRPS2, MRPS21, MRPS22, MRPS24, MRPS25, MRPS26, MRPS27, MRPS28, MRPS30, MRPS31, MRPS33, MRPS34, MRPS35, MRPS5, MRPS6, MRPS7, MRPS9, MRRF, MRS2, MRTFA, MRTFB, MRTO4, MS4A13, MSANTD2, MSANTD3,
MSANTD4, MSC, MSH2, MSH3, MSH4, MSH5, MSH6, MSI1, MSI2, MSL1, MSL2, MSL3, MSLN, MSMO1, MSMP, MSR1, MSRA, MSRB1, MSRB3, MSS51, MST1, MSTO1, MSX1, MT-ATP6, MT-ATP8,
MT-CO3, MT-CYB, MT-ND1, MT-ND2, MT-ND3, MT-ND4, MT-ND5, MT-ND6, MT1B, MT1E, MT1G, MT1HL1, MT1M, MT1X, MT2A, MT4, MTA1, MTA2, MTA3, MTARC1, MTARC2, MTBP, MTCH1, MTCL1, MTCL2,
MTDH, MTERF1, MTERF2, MTERF3, MTERF4, MTF1, MTF2, MTFMT, MTFR1, MTFR1L, MTG2, MTHFD1, MTHFD1L, MTHFD2, MTHFR, MTHFS, MTHFSD, MTIF2, MTLN, MTMR10, MTMR11, MTMR12, MTMR2, MTMR3, MTMR7,
MTMR9, MTNR1B, MTO1, MTOR, MTPAP, MTR, MTRES1, MTREX, MTRF1, MTRF1L, MTRFR, MTRNR2L8, MTRR, MTSS1, MTSS2, MTURN, MTUS1, MTUS2, MTX1, MTX2, MUC12, MUC16, MUC17, MUC19, MUC2,
MUC20, MUC22, MUC5B, MUCL3, MUL1, MUS81, MUSK, MUTYH, MVB12A, MVB12B, MVD, MVK, MVP, MX1, MX2, MXD1, MXD4, MXI1, MYADM, MYB, MYBBP1A, MYBL1, MYBL2, MYBPH, MYBPHL,
MYC, MYCBP, MYCBPAP, MYCL, MYCN, MYD88, MYDGF, MYEF2, MYEOV, MYG1, MYH1, MYH10, MYH11, MYH14, MYH3, MYH7B, MYH9, MYL11, MYL12A, MYL12B, MYL2, MYL3, MYL4, MYL5, MYL6,
MYL6B, MYL7, MYLIP, MYLK, MYLK2, MYLK3, MYNN, MYO10, MYO15A, MYO15B, MYO18A, MYO18B, MYO19, MYO1A, MYO1B, MYO1C, MYO1D, MYO1E, MYO1F, MYO1G, MYO1H, MYO3A, MYO5A, MYO5B, MYO5C,
MYO6, MYO7A, MYO7B, MYO9A, MYO9B, MYOCD, MYOF, MYOM1, MYOM2, MYOM3, MYOZ3, MYPN, MYSM1, MYT1L, MYZAP, MZT1, MZT2A, MZT2B, N4BP1, N4BP2, NAA10, NAA15, NAA25, NAA30, NAA35,
NAA38, NAA40, NAA50, NAA60, NAAA, NAALAD2, NAALADL2, NAB1, NAB2, NABP1, NABP2, NACA, NACA2, NACC2, NADK2, NADSYN1, NAE1, NAF1, NAGA, NAGK, NAGLU, NAGPA, NAGS, NAIF1, NALCN,
NALF1, NAMPT, NANOG, NANOGP8, NANOS1, NANP, NANS, NAP1L1, NAP1L4, NAP1L5, NAPA, NAPB, NAPEPLD, NAPG, NAPRT, NAPSA, NARF, NARS2, NASP, NAT10, NAT14, NAT16, NAT8, NAT9, NAV1,
NAV2, NAV3, NAXD, NAXE, NBAS, NBEA, NBEAL1, NBL1, NBN, NBPF1, NBPF10, NBPF11, NBPF12, NBPF14, NBPF15, NBPF19, NBPF20, NBPF3, NBPF9, NBR1, NCALD, NCAM1, NCAM2, NCAN, NCAPD2,
NCAPD3, NCAPG, NCAPG2, NCAPH, NCAPH2, NCBP1, NCBP3, NCCRP1, NCDN, NCEH1, NCF4, NCK1, NCK2, NCKAP1, NCKAP1L, NCKAP5L, NCLN, NCOA1, NCOA2, NCOA3, NCOA4, NCOA5, NCOA6, NCOA7, NCOR2,
NCR1, NCR3LG1, NCS1, NCSTN, NDC1, NDC80, NDE1, NDEL1, NDFIP1, NDFIP2, NDNF, NDOR1, NDRG1, NDRG2, NDRG3, NDRG4, NDST1, NDST2, NDST3, NDUFA10, NDUFA12, NDUFA13, NDUFA2, NDUFA3, NDUFA5,
NDUFA6, NDUFA7, NDUFA8, NDUFA9, NDUFAF1, NDUFAF2, NDUFAF3, NDUFAF4, NDUFAF5, NDUFAF6, NDUFAF7, NDUFB1, NDUFB11, NDUFB2, NDUFB3, NDUFB4, NDUFB5, NDUFB7, NDUFB9, NDUFC1, NDUFC2, NDUFC2-KCTD14, NDUFS1, NDUFS2, NDUFS3,
NDUFS5, NDUFS6, NDUFS7, NDUFS8, NDUFV1, NDUFV2, NEB, NEBL, NECAB1, NECAB2, NECAB3, NECAP1, NECTIN1, NECTIN2, NECTIN3, NECTIN4, NEDD1, NEDD4, NEDD4L, NEDD8, NEDD8-MDP1, NEDD9, NEFL, NEFM, NEIL1,
NEK10, NEK11, NEK2, NEK3, NEK4, NEK6, NEK7, NEK8, NEK9, NELFA, NELFB, NELFCD, NELFE, NELL2, NEMF, NEMP1, NEMP2, NEO1, NET1, NETO2, NEU1, NEU2, NEU3, NEURL1, NEURL1B,
NEURL2, NEURL3, NEURL4, NEUROD1, NEUROG2, NEXN, NF1, NF2, NFASC, NFAT5, NFATC2, NFATC3, NFATC4, NFE2, NFE2L1, NFE2L2, NFE2L3, NFIA, NFIB, NFIC, NFIL3, NFIX, NFKB1, NFKB2, NFKBIA,
NFKBIB, NFKBID, NFKBIE, NFKBIL1, NFKBIZ, NFRKB, NFS1, NFU1, NFX1, NFXL1, NFYA, NFYB, NFYC, NGB, NGDN, NGEF, NGLY1, NHEJ1, NHLRC1, NHLRC2, NHLRC3, NHP2, NHSL1, NHSL3, NIBAN1,
NIBAN2, NIBAN3, NICN1, NICOL1, NID1, NID2, NIF3L1, NIFK, NIM1K, NIN, NINL, NIPA1, NIPA2, NIPAL1, NIPAL2, NIPAL3, NIPAL4, NIPBL, NIPSNAP2, NIPSNAP3A, NIPSNAP3B, NIT1, NKAIN1, NKAIN4, NKAPD1,
NKAPL, NKD1, NKD2, NKIRAS1, NKIRAS2, NKRF, NKTR, NKX2-1, NKX2-5, NKX2-8, NKX3-1, NKX6-1, NLE1, NLGN1, NLGN2, NLK, NLN, NLRC3, NLRC5, NLRP1, NLRP10, NLRP11, NLRP14, NLRP2, NLRP3,
NLRP4, NLRX1, NMB, NMD3, NME1, NME2, NME3, NME4, NME5, NME6, NME7, NME8, NME9, NMNAT2, NMNAT3, NMRAL1, NMRK1, NMS, NMT1, NMT2, NMU, NMUR2, NNAT, NNT, NOA1,
NOB1, NOC3L, NOCT, NOD1, NOD2, NODAL, NOG, NOL10, NOL11, NOL12, NOL3, NOL4, NOL4L, NOL6, NOL7, NOL8, NOLC1, NOM1, NOP14, NOP16, NOP2, NOP53, NOP56, NOP58, NOP9,
NOPCHAP1, NOS1, NOS1AP, NOS2, NOS3, NOSIP, NOTCH1, NOTCH2NLA, NOTCH3, NOTCH4, NOTUM, NOX4, NOX5, NOXA1, NOXRED1, NPAS2, NPAS3, NPAS4, NPAT, NPB, NPC1, NPC2, NPDC1, NPEPL1, NPEPPS,
NPFFR1, NPHP1, NPHP3, NPHP4, NPHS1, NPHS2, NPIPB2, NPL, NPLOC4, NPM1, NPM2, NPM3, NPPC, NPR1, NPR3, NPRL2, NPS, NPSR1, NPTN, NPTX1, NPTX2, NPW, NPY2R, NQO1, NQO2,
NR1D2, NR1H2, NR1H3, NR1I2, NR1I3, NR2C1, NR2C2, NR2E1, NR2E3, NR2F1, NR2F2, NR2F6, NR3C1, NR4A1, NR4A2, NR4A3, NR5A1, NR5A2, NR6A1, NRBF2, NRBP1, NRBP2, NRCAM, NRDC, NRDE2,
NREP, NRF1, NRG1, NRG2, NRG3, NRG4, NRGN, NRIP2, NRIP3, NRL, NRM, NRN1, NRP1, NRP2, NRROS, NRSN1, NRSN2, NRTN, NRXN1, NRXN2, NRXN3, NSA2, NSD1, NSD2, NSD3,
NSDHL, NSFL1C, NSG1, NSG2, NSL1, NSMAF, NSMCE1, NSMCE2, NSMCE3, NSMCE4A, NSMF, NSRP1, NSUN2, NSUN3, NSUN4, NSUN5, NSUN6, NSUN7, NT5C, NT5C1B, NT5C2, NT5C3A, NT5C3B, NT5DC1, NT5DC2,
NT5DC3, NT5E, NTAN1, NTAQ1, NTF3, NTM, NTMT1, NTMT2, NTN1, NTN3, NTN4, NTNG1, NTNG2, NTPCR, NTRK1, NTRK2, NTRK3, NTSR2, NUAK1, NUB1, NUBP2, NUBPL, NUCB1, NUCB2, NUCKS1,
NUCLEOLIN, NUDC, NUDCD1, NUDCD2, NUDCD3, NUDT11, NUDT15, NUDT17, NUDT18, NUDT19, NUDT2, NUDT21, NUDT3, NUDT4, NUDT4B, NUDT5, NUDT6, NUDT8, NUDT9, NUF2, NUFIP1, NUFIP2, NUGGC, NUMA1, NUMB,
NUMBL, NUP107, NUP133, NUP153, NUP155, NUP160, NUP188, NUP205, NUP210, NUP210L, NUP214, NUP35, NUP37, NUP42, NUP43, NUP54, NUP58, NUP62, NUP85, NUP88, NUP93, NUP98, NUPR1, NUPR2, NUS1,
NUSAP1, NUTF2, NVL, NXF1, NXN, NXNL2, NXPE3, NXPH3, NXPH4, NXT1, NYAP1, NYNRIN, OARD1, OAS2, OAS3, OASL, OAT, OAZ1, OAZ2, OAZ3, OBI1, OBSCN, OBSCN-AS1, OBSL1, OCA2,
OCC1, OCEL1, OCIAD1, OCLN, OCM, OCSTAMP, ODAD1, ODAD2, ODAD4, ODC1, ODF1, ODF2, ODF2L, ODF4, ODR4, OFCC1, OGA, OGDH, OGDHL, OGFOD1, OGFOD2, OGFOD3, OGFRL1, OGG1, OGT,
OIP5, OIT3, OLA1, OLAH, OLFM2, OLFM3, OLFML1, OLFML2A, OLFML2B, OLFML3, OLIG1, OLIG3, ONECUT1, ONECUT2, OOEP, OPA1, OPALIN, OPCML, OPN3, OPRL1, OPRM1, OPTN, OR10AD1, OR10G7, OR13C3,
OR1J1, OR1J2, OR1J4, OR1L6, OR2B11, OR2H1, OR2T4, OR2V1, OR4D11, OR4D5, OR4K1, OR4N2, OR4S1, OR52B6, OR5A1, OR6C1, OR6J1, OR8J3, ORAI1, ORAI2, ORAI3, ORC1, ORC2, ORC3, ORC4,
ORC5, ORC6, ORMDL1, ORMDL2, ORMDL3, OS9, OSBP, OSBP2, OSBPL10, OSBPL11, OSBPL1A, OSBPL2, OSBPL3, OSBPL5, OSBPL6, OSBPL8, OSBPL9, OSCAR, OSCP1, OSER1, OSGEP, OSGEPL1, OSGIN1, OSGIN2, OSMR,
OSR1, OSR2, OST4, OSTC, OSTF1, OSTM1, OTOF, OTOG, OTOP2, OTOP3, OTP, OTUD1, OTUD3, OTUD4, OTUD5, OTUD6B, OTUD7A, OTUD7B, OTULIN, OTULINL, OTX1, OVCA2, OVGP1, OVOL2, OXA1L,
OXCT1, OXGR1, OXLD1, OXNAD1, OXR1, OXSM, OXSR1, OXT, P2RX2, P2RX5, P2RX6, P2RX7, P2RY2, P2RY6, P2RY8, P3H1, P3H2, P3H3, P3H4, P3R3URF, P3R3URF-PIK3R3, P4HA1, P4HA2, P4HA3, P4HB,
P4HTM, PA2G4, PAAF1, PAAT, PABIR1, PABPC1, PABPC1L, PABPC4, PABPC5, PABPN1, PABPN1L, PACC1, PACRG, PACRGL, PACS1, PACS2, PACSIN1, PACSIN2, PACSIN3, PADI2, PADI4, PAFAH1B1, PAFAH1B2, PAFAH1B3, PAFAH2,
PAG1, PAGE2B, PAGE4, PAH, PAIP1, PAIP2, PAIP2B, PAK1, PAK1IP1, PAK2, PAK4, PAK5, PAK6, PALB2, PALD1, PALM, PALM2AKAP2, PALM3, PALS1, PALS2, PAM, PAM16, PAN2, PAN3, PANK1,
PANK2, PANK3, PANX1, PANX3, PAOX, PAPLN, PAPOLA, PAPOLG, PAPSS2, PAQR3, PAQR4, PAQR5, PAQR9, PARD3, PARD3B, PARD6A, PARD6B, PARK7, PARL, PARP1, PARP10, PARP11, PARP12, PARP14, PARP16,
PARP2, PARP6, PARP8, PARP9, PARPBP, PARS2, PARVA, PARVB, PARVG, PASK, PATE4, PATL1, PATL2, PAWR, PAX2, PAX4, PAX5, PAX6, PAX9, PAXBP1, PAXIP1, PAXX, PBK, PBLD, PBRM1,
PBX1, PBX2, PBX3, PBXIP1, PC, PCARE, PCBD1, PCBD2, PCBP1, PCBP2, PCBP3, PCBP4, PCCA, PCCB, PCDH1, PCDH15, PCDH7, PCDH8, PCDH9, PCDHA11, PCDHA4, PCDHAC1, PCDHAC2, PCDHB2, PCDHGA3,
PCDHGA5, PCDHGA7, PCDHGA8, PCDHGA9, PCDHGB2, PCDHGB4, PCDHGB7, PCED1A, PCED1B, PCF11, PCGF1, PCGF2, PCGF3, PCGF5, PCGF6, PCID2, PCIF1, PCK1, PCLAF, PCLO, PCMT1, PCMTD1, PCNP, PCNT, PCNX1,
PCNX2, PCNX3, PCNX4, PCOLCE2, PCP4, PCSK1, PCSK4, PCSK5, PCSK6, PCSK7, PCSK9, PCTP, PCYOX1, PCYOX1L, PCYT1A, PDAP1, PDCD10, PDCD11, PDCD2, PDCD2L, PDCD4, PDCD5, PDCD6, PDCD6IP, PDCD7,
PDCL, PDCL2, PDCL3, PDE11A, PDE12, PDE1B, PDE1C, PDE2A, PDE3A, PDE3B, PDE4A, PDE4B, PDE4C, PDE4D, PDE4DIP, PDE5A, PDE6D, PDE7A, PDE7B, PDE8A, PDE8B, PDE9A, PDF, PDGFA, PDGFB,
PDGFD, PDGFRA, PDGFRB, PDHA1, PDHA2, PDHB, PDHX, PDIA2, PDIA3, PDIA4, PDIA5, PDIA6, PDIK1L, PDK1, PDK2, PDK3, PDK4, PDLIM1, PDLIM4, PDLIM5, PDLIM7, PDP1, PDP2, PDPK1, PDPN,
PDPR, PDRG1, PDS5A, PDS5B, PDSS1, PDSS2, PDX1, PDXDC1, PDXK, PDYN, PDZD2, PDZD4, PDZD7, PDZD8, PDZD9, PDZK1, PDZK1IP1, PDZRN3, PEA15, PEAK1, PEAR1, PEBP4, PECAM1, PECR, PEDS1,
PEDS1-UBE2V1, PEF1, PEG10, PELI1, PELI2, PELI3, PELO, PELP1, PENK, PEPD, PER1, PER2, PER3, PERP, PES1, PEX1, PEX11B, PEX11G, PEX12, PEX13, PEX14, PEX16, PEX19, PEX2, PEX26,
PEX3, PEX39, PEX5, PEX5L, PEX7, PFAS, PFDN2, PFDN4, PFDN5, PFDN6, PFKFB2, PFKFB3, PFKFB4, PFKL, PFKM, PFKP, PFN1, PFN2, PFN3, PFN4, PGA3, PGA5, PGAM1, PGAP1, PGAP2,
PGAP3, PGAP4, PGBD1, PGBD2, PGBD3, PGBD4, PGBD5, PGC, PGCKA1, PGD, PGF, PGGHG, PGK1, PGLS, PGLYRP3, PGLYRP4, PGM2L1, PGM3, PGM5, PGPEP1, PGPEP1L, PGR, PGRMC2, PGS1, PHACTR1,
PHACTR2, PHACTR3, PHACTR4, PHAF1, PHAX, PHB1, PHC1, PHC2, PHC3, PHETA1, PHETA2, PHF1, PHF10, PHF11, PHF12, PHF13, PHF14, PHF19, PHF20, PHF20L1, PHF21A, PHF21B, PHF23, PHF24, PHF3,
PHF5A, PHF6, PHF7, PHF8, PHGDH, PHGR1, PHIP, PHKA2, PHKB, PHKG1, PHKG2, PHLDA1, PHLDA3, PHLDB1, PHLDB2, PHLDB3, PHLPP2, PHOSPHO2, PHOX2B, PHPT1, PHRF1, PHTF1, PHTF2, PHYH, PHYHD1,
PHYHIPL, PHYKPL, PI16, PI3, PI4K2A, PI4K2B, PI4KA, PI4KB, PIANP, PIAS1, PIAS2, PIAS3, PIAS4, PIBF1, PICALM, PIDD1, PIERCE1, PIEZO1, PIEZO2, PIF1, PIGB, PIGBOS1, PIGC, PIGG, PIGH,
PIGK, PIGM, PIGN, PIGO, PIGP, PIGR, PIGS, PIGT, PIGU, PIGV, PIGX, PIGZ, PIH1D2, PIK3AP1, PIK3C2A, PIK3C2B, PIK3CA, PIK3CB, PIK3CD, PIK3CG, PIK3IP1, PIK3R1, PIK3R3, PIK3R4, PIK3R5,
PIK3R6, PIKFYVE, PILRA, PILRB, PIM1, PIMREG, PIN1, PINK1, PINLYP, PINX1, PIP, PIP4K2B, PIP4K2C, PIP4P1, PIP4P2, PIP5K1A, PIP5K1B, PIP5KL1, PIPOX, PIR, PISD, PITHD1, PITPNA, PITPNB, PITPNC1,
PITPNM1, PITPNM2, PITRM1, PITX1, PITX2, PIWIL1, PIWIL2, PIWIL4, PJA2, PJVK, PKD1, PKD1L1, PKD1L2, PKD2, PKD2L2, PKDCC, PKDREJ, PKHD1L1, PKIA, PKIB, PKIG, PKM, PKMYT1, PKN1, PKN2,
PKN3, PKNOX1, PKNOX2, PKP1, PKP2, PKP3, PKP4, PLA2G12A, PLA2G12B, PLA2G15, PLA2G1B, PLA2G2D, PLA2G4B, PLA2G4C, PLA2G4E, PLA2G6, PLA2G7, PLAA, PLAAT1, PLAAT3, PLAAT5, PLAC8, PLAG1, PLAGL1, PLAGL2,
PLAT, PLAU, PLAUR, PLB1, PLBD1, PLBD2, PLCB2, PLCB3, PLCB4, PLCD1, PLCD3, PLCD4, PLCG1, PLCG2, PLCH1, PLCL1, PLCXD1, PLCXD3, PLD1, PLD2, PLD3, PLD5, PLEC, PLEK2, PLEKHA1,
PLEKHA2, PLEKHA3, PLEKHA4, PLEKHA5, PLEKHA6, PLEKHA7, PLEKHA8, PLEKHB1, PLEKHB2, PLEKHF1, PLEKHF2, PLEKHG1, PLEKHG2, PLEKHG3, PLEKHG4, PLEKHG4B, PLEKHG5, PLEKHG7, PLEKHH1, PLEKHH2, PLEKHH3, PLEKHM1, PLEKHM3, PLEKHO1, PLEKHO2,
PLGRKT, PLIN1, PLIN2, PLIN4, PLIN5, PLK1, PLK3, PLK4, PLK5, PLLP, PLOD2, PLOD3, PLPBP, PLPP1, PLPP2, PLPP3, PLPP4, PLPP5, PLPPR1, PLPPR2, PLPPR3, PLPPR4, PLS1, PLSCR1, PLSCR2,
PLSCR3, PLSCR4, PLTP, PLXDC1, PLXNA2, PLXNA4, PLXNB2, PLXNC1, PLXND1, PM20D1, PMAIP1, PMEL, PMEPA1, PMFBP1, PML, PMM2, PMP22, PMPCA, PMS1, PMS2, PNCK, PNKP, PNLDC1, PNLIPRP1, PNMA1,
PNMA2, PNMA3, PNMA5, PNMA8A, PNMA8C, PNMT, PNN, PNO1, PNP, PNPLA1, PNPLA2, PNPLA3, PNPLA6, PNPLA8, PNPO, PNPT1, PNRC1, PNRC2, POC1B, POC5, PODNL1, PODXL, PODXL2, POFUT1, POFUT2,
POFUT3, POFUT4, POGK, POGLUT1, POGLUT3, POGZ, POLA2, POLB, POLD2, POLD3, POLD4, POLDIP2, POLE, POLE2, POLE4, POLG, POLG2, POLH, POLK, POLL, POLM, POLN, POLR1A, POLR1B, POLR1C,
POLR1D, POLR1F, POLR1G, POLR1H, POLR2A, POLR2B, POLR2C, POLR2D, POLR2F, POLR2G, POLR2H, POLR2I, POLR2J, POLR2J3, POLR2M, POLR3A, POLR3B, POLR3C, POLR3E, POLR3F, POLR3G, POLR3GL, POLR3H, POM121, POM121C,
POM121L2, POMGNT1, POMK, POMP, POMT1, POMT2, POMZP3, PON1, PON2, PON3, POP1, POP4, POP5, POPDC1, POPDC3, POR, POT1, POTEC, POTEH, POU2AF1, POU2AF3, POU2F1, POU2F2, POU2F3, POU3F1,
POU4F1, POU6F1, POU6F2, PPA1, PPA2, PPAN, PPARA, PPARD, PPARG, PPARGC1A, PPARGC1B, PPCDC, PPCS, PPDPF, PPDPFL, PPFIA1, PPFIA2, PPFIA3, PPFIA4, PPFIBP1, PPFIBP2, PPHLN1, PPIA, PPIB, PPIC,
PPID, PPIE, PPIF, PPIG, PPIH, PPIL1, PPIL2, PPIL3, PPIL6, PPIP5K2, PPL, PPM1A, PPM1B, PPM1D, PPM1E, PPM1F, PPM1G, PPM1H, PPM1J, PPM1K, PPM1L, PPM1M, PPM1N, PPME1, PPOX,
PPP1CA, PPP1CB, PPP1CC, PPP1R10, PPP1R11, PPP1R12A, PPP1R12B, PPP1R13B, PPP1R13L, PPP1R14A, PPP1R14B, PPP1R14C, PPP1R14D, PPP1R15B, PPP1R16A, PPP1R16B, PPP1R17, PPP1R18, PPP1R1C, PPP1R2, PPP1R21, PPP1R26, PPP1R27, PPP1R2B, PPP1R2C,
PPP1R35, PPP1R36, PPP1R37, PPP1R3A, PPP1R3B, PPP1R3C, PPP1R3D, PPP1R3E, PPP1R42, PPP1R7, PPP1R8, PPP1R9A, PPP2CA, PPP2CB, PPP2R1A, PPP2R1B, PPP2R2A, PPP2R2B, PPP2R2C, PPP2R2D, PPP2R3A, PPP2R3B, PPP2R3C, PPP2R5A, PPP2R5B,
PPP2R5C, PPP2R5D, PPP3CA, PPP3CC, PPP3R1, PPP4R1, PPP4R2, PPP4R3A, PPP4R3B, PPP4R4, PPP5C, PPP5D1P, PPP6C, PPP6R1, PPP6R3, PPRC1, PPT1, PPT2, PPWD1, PPY, PRAC1, PRAC2, PRADC1, PRAG1, PRAME,
PRC1, PRCC, PRCD, PRCP, PRDM1, PRDM10, PRDM11, PRDM13, PRDM14, PRDM15, PRDM16, PRDM2, PRDM4, PRDM5, PRDM6, PRDM7, PRDM8, PRDM9, PRDX1, PRDX2, PRDX3, PRDX5, PRDX6, PREB, PRELID1,
PRELID2, PRELID3A, PRELID3B, PREP, PREPL, PREX1, PREX2, PRH1, PRICKLE1, PRICKLE2, PRICKLE4, PRIM1, PRIM2, PRIMA1, PRKAA1, PRKAA2, PRKAB1, PRKAB2, PRKACA, PRKACB, PRKAG1, PRKAG2, PRKAG3, PRKAR1A, PRKAR2B,
PRKCA, PRKCB, PRKCD, PRKCE, PRKCH, PRKCI, PRKCQ, PRKCSH, PRKCZ, PRKD1, PRKD2, PRKD3, PRKDC, PRKG1, PRKG2, PRKN, PRKRA, PRKRIP1, PRLR, PRMT1, PRMT2, PRMT2IP, PRMT5, PRMT7, PRND,
PRNP, PROC, PROCA1, PROCR, PRODH2, PROK2, PROM1, PROM2, PRORP, PROS1, PROSER1, PROSER2, PROSER3, PROX1, PROX2, PRP4K, PRPF19, PRPF3, PRPF31, PRPF38A, PRPF39, PRPF4, PRPF40A, PRPF40B, PRPF6,
PRPF8, PRPH, PRPS1L1, PRPSAP1, PRPSAP2, PRR11, PRR12, PRR14, PRR14L, PRR15, PRR16, PRR18, PRR19, PRR23A, PRR23C, PRR27, PRR29, PRR3, PRR30, PRR34, PRR4, PRR5, PRR5-ARHGAP8, PRR5L, PRR7,
PRRC1, PRRC2A, PRRC2B, PRRC2C, PRRG2, PRRG4, PRRT1, PRRT2, PRRT4, PRRX1, PRRX2, PRSS1, PRSS16, PRSS22, PRSS23, PRSS3, PRSS36, PRSS45P, PRSS51, PRSS54, PRSS56, PRTFDC1, PRTN3, PRUNE1, PRUNE2,
PRXL2A, PRXL2B, PRXL2C, PSAP, PSAT1, PSCA, PSD, PSD3, PSD4, PSEN1, PSEN2, PSG11, PSG2, PSG4, PSG6, PSG7, PSG8, PSG9, PSKH2, PSMA1, PSMA2, PSMA3, PSMA4, PSMA5, PSMA6,
PSMA7, PSMA8, PSMB10, PSMB3, PSMB4, PSMB6, PSMB7, PSMB8, PSMB9, PSMC1, PSMC2, PSMC3IP, PSMC4, PSMC5, PSMC6, PSMD1, PSMD10, PSMD11, PSMD12, PSMD13, PSMD14, PSMD2, PSMD3, PSMD4, PSMD5,
PSMD6, PSMD7, PSMD8, PSMD9, PSME1, PSME2, PSME3, PSME3IP1, PSME4, PSMF1, PSMG1, PSMG2, PSMG3, PSORS1C1, PSPH, PSTK, PTBP1, PTBP2, PTBP3, PTCD1, PTCD2, PTCD3, PTCH1, PTCH2, PTCHD4,
PTCRA, PTDSS1, PTEN, PTER, PTF1A, PTGDR2, PTGDS, PTGER3, PTGER4, PTGES, PTGES2, PTGES3L, PTGFRN, PTGIR, PTGIS, PTGR1, PTGR2, PTGR3, PTGS1, PTGS2, PTH1R, PTH2, PTH2R, PTHLH, PTK2,
PTK2B, PTK7, PTMA, PTP4A1, PTP4A2, PTPA, PTPDC1, PTPMT1, PTPN1, PTPN11, PTPN12, PTPN13, PTPN14, PTPN18, PTPN2, PTPN20, PTPN21, PTPN23, PTPN3, PTPN4, PTPN6, PTPN7, PTPN9, PTPRA, PTPRB,
PTPRD, PTPRE, PTPRF, PTPRG, PTPRH, PTPRJ, PTPRK, PTPRM, PTPRN, PTPRN2, PTPRR, PTPRS, PTPRU, PTPRZ1, PTRH2, PTRHD1, PTS, PTTG1, PTTG1IP, PUDP, PUF60, PUM1, PUM2, PURA, PURB,
PURG, PUS1, PUS10, PUS7, PUS7L, PUSL1, PVALB, PVALEF, PVR, PVRIG, PWP1, PWWP2A, PWWP2B, PWWP3A, PXDC1, PXDN, PXDNL, PXK, PXMP2, PXN, PXT1, PXYLP1, PYCARD, PYCR1, PYCR2,
PYGB, PYGL, PYGM, PYGO1, PYGO2, PYROXD2, PYY, PZP, QARS1, QDPR, QKI, QNG1, QPCT, QPRT, QRFPR, QRICH2, QRSL1, QSER1, QSOX1, QTGAL, QTMAN, QTRT1, QTRT2, R3HCC1, R3HCC1L,
R3HDM1, R3HDM2, R3HDM4, RAB10, RAB11A, RAB11B, RAB11FIP1, RAB11FIP2, RAB11FIP3, RAB11FIP4, RAB11FIP5, RAB12, RAB13, RAB14, RAB15, RAB17, RAB18, RAB19, RAB1A, RAB1B, RAB20, RAB21, RAB23, RAB24, RAB27A,
RAB27B, RAB28, RAB29, RAB2A, RAB2B, RAB30, RAB31, RAB33B, RAB34, RAB35, RAB36, RAB37, RAB3C, RAB3GAP1, RAB3GAP2, RAB3IL1, RAB3IP, RAB40B, RAB4A, RAB4B, RAB5A, RAB5B, RAB5C, RAB5IF, RAB6A,
RAB6B, RAB6D, RAB7A, RAB7B, RAB8A, RAB8B, RABAC1, RABEP1, RABEP2, RABEPK, RABGAP1, RABGAP1L, RABGEF1, RABGGTA, RABGGTB, RABL2A, RABL2B, RABL3, RABL6, RAC1, RAC3, RACGAP1, RACK1, RAD1, RAD17,
RAD18, RAD21, RAD21L1, RAD23A, RAD23B, RAD50, RAD51, RAD51AP2, RAD51B, RAD51C, RAD52, RAD54B, RAD54L, RAD54L2, RAD9A, RAD9B, RADIL, RAE1, RAET1E, RAET1G, RAG1, RAG2, RAI14, RALA, RALB,
RALBP1, RALGAPA1, RALGAPB, RALGDS, RALGPS1, RALGPS2, RALY, RALYL, RAMAC, RAMP1, RAMP2, RAN, RANBP1, RANBP10, RANBP17, RANBP2, RANBP3, RANBP6, RANBP9, RANGAP1, RANGRF, RAP1A, RAP1B, RAP1GAP, RAP1GAP2,
RAP1GDS1, RAP2A, RAPGEF1, RAPGEF3, RAPGEF4, RAPGEF5, RAPGEF6, RAPGEFL1, RAPH1, RARA, RARB, RARG, RARRES1, RARS1, RARS2, RASA1, RASA4, RASAL1, RASAL2, RASAL3, RASD2, RASEF, RASGEF1A, RASGEF1B, RASGRF1,
RASGRF2, RASGRP1, RASGRP2, RASGRP3, RASGRP4, RASL10B, RASL12, RASSF1, RASSF10, RASSF2, RASSF3, RASSF4, RASSF5, RASSF6, RASSF7, RAVER1, RAVER2, RB1CC1, RBAK, RBAK-RBAKDN, RBBP4, RBBP5, RBBP6, RBBP7, RBBP8,
RBBP9, RBCK1, RBFA, RBFOX1, RBFOX2, RBFOX3, RBIS, RBKS, RBL1, RBL2, RBM10, RBM11, RBM12, RBM12B, RBM15, RBM17, RBM18, RBM19, RBM20, RBM22, RBM23, RBM24, RBM25, RBM26, RBM27,
RBM28, RBM33, RBM39, RBM4, RBM42, RBM43, RBM44, RBM45, RBM47, RBM48, RBM4B, RBM5, RBM6, RBM7, RBM8A, RBMS1, RBMS2, RBMS3, RBMX2, RBMXL2, RBP1, RBP2, RBP4, RBP5, RBPJ,
RBPJL, RBPMS, RBPMS2, RBSN, RBX1, RC3H1, RC3H2, RCAN1, RCAN2, RCAN3, RCBTB1, RCBTB2, RCC1, RCC1L, RCC2, RCCD1, RCE1, RCHY1, RCL1, RCN1, RCN2, RCOR1, RCOR2, RCOR3, RCSD1,
RD3L, RDH10, RDH11, RDH12, RDH13, RDH14, RDH5, RDH8, RDM1, RDX, REC114, RECK, RECQL, RECQL4, RECQL5, REDIC1, REELD1, REEP1, REEP3, REEP4, REEP5, REL, RELA, RELB, RELL1,
RELL2, RELN, RELT, REM1, REM2, REN, REPIN1, REPS1, RER1, RERE, RERG, RESF1, RESP18, REST, RETREG1, RETREG2, RETREG3, RETSAT, REV1, REV3L, REX1BD, REXO2, REXO5, RFC1, RFC2,
RFC4, RFC5, RFESD, RFFL, RFK, RFLNA, RFLNB, RFNG, RFPL2, RFPL3, RFPL3S, RFT1, RFTN1, RFWD3, RFX2, RFX3, RFX4, RFX5, RFX6, RFX8, RFXANK, RGL1, RGL2, RGL3, RGMA,
RGMB, RGP1, RGPD3, RGPD4, RGPD8, RGR, RGS10, RGS12, RGS14, RGS16, RGS17, RGS2, RGS20, RGS22, RGS3, RGS5, RGS6, RGS7, RGS7BP, RGS8, RGS9, RGS9BP, RGSL1, RHBDD1, RHBDD2,
RHBDD3, RHBDF1, RHBDL1, RHBDL2, RHBDL3, RHBG, RHCE, RHCG, RHEB, RHEBL1, RHEX, RHNO1, RHOBTB1, RHOBTB2, RHOBTB3, RHOC, RHOD, RHOF, RHOG, RHOH, RHOJ, RHOQ, RHOT1, RHOU, RHOV,
RHPN2, RIBC1, RIBC2, RIC1, RIC3, RIC8A, RIC8B, RICTOR, RIDA, RIGI, RIIAD1, RILP, RILPL1, RILPL2, RIMBP2, RIMKLA, RIMKLB, RIMOC1, RIMS1, RIMS2, RIMS3, RIMS4, RIN2, RIN3, RING1,
RINL, RINT1, RIOK1, RIOK2, RIOK3, RIOX1, RIOX2, RIPK2, RIPK4, RIPOR1, RIPOR2, RIPPLY3, RIT1, RITA1, RLBP1, RLIG1, RLN1, RLN2, RMC1, RMDN1, RMDN2, RMDN3, RMI1, RMI2, RMND1,
RMND5B, RMP64, RNASE1, RNASE10, RNASE11, RNASE4, RNASE7, RNASEH1, RNASEH2A, RNASEH2B, RNASEH2C, RNASEK, RNASEK-C17orf49, RNASEL, RNASET2, RND2, RND3, RNF10, RNF103, RNF11, RNF111, RNF112, RNF114, RNF115, RNF121,
RNF123, RNF126, RNF13, RNF130, RNF135, RNF138, RNF139, RNF14, RNF141, RNF144A, RNF144B, RNF145, RNF146, RNF150, RNF151, RNF152, RNF157, RNF166, RNF167, RNF168, RNF169, RNF17, RNF170, RNF180, RNF181,
RNF182, RNF183, RNF187, RNF19A, RNF19B, RNF2, RNF20, RNF207, RNF212, RNF213, RNF214, RNF216, RNF217, RNF220, RNF222, RNF227, RNF31, RNF32, RNF34, RNF38, RNF4, RNF40, RNF41, RNF43, RNF44,
RNF6, RNF7, RNF8, RNFT1, RNFT2, RNGTT, RNH1, RNLS, RNMT, RNPC3, RNPEP, RNPEPL1, RNPS1, RO60, ROBO1, ROBO2, ROBO3, ROBO4, ROCK1, ROCK2, ROM1, ROMO1, ROPN1L, ROR1, ROR2,
RORA, RORC, RP1, RP1L1, RP9, RPA1, RPA2, RPA3, RPAIN, RPAP1, RPAP2, RPEL1, RPF2, RPGRIP1, RPGRIP1L, RPH3A, RPH3AL, RPIA, RPL10, RPL11, RPL13, RPL13A, RPL14, RPL15, RPL17,
RPL17-C18orf32, RPL19, RPL22, RPL22L1, RPL23, RPL23A, RPL24, RPL26, RPL26L1, RPL27, RPL27A, RPL29, RPL3, RPL30, RPL31, RPL32, RPL34, RPL35, RPL35A, RPL36, RPL36AL, RPL37, RPL37A, RPL39L, RPL3L,
RPL4, RPL41, RPL5, RPL6, RPL7, RPL7A, RPL7L1, RPL8, RPL9, RPLP0, RPLP1, RPLP2, RPN1, RPN2, RPP21, RPP25, RPP30, RPP38, RPP40, RPRD1A, RPRD1B, RPRD2, RPRML, RPS10, RPS12,
RPS13, RPS14, RPS15A, RPS16, RPS17, RPS18, RPS19, RPS20, RPS21, RPS23, RPS24, RPS25, RPS27, RPS27A, RPS29, RPS3A, RPS4X, RPS4Y1, RPS5, RPS6KA1, RPS6KA2, RPS6KA5, RPS6KB1, RPS6KC1, RPS6KL1,
RPS7, RPS8, RPSA, RPTOR, RPUSD2, RPUSD3, RPUSD4, RRAD, RRAGC, RRAGD, RRAS2, RRBP1, RREB1, RRM1, RRM2, RRM2B, RRN3, RRP12, RRP15, RRP1B, RRP36, RRP8, RSAD1, RSAD2, RSBN1,
RSBN1L, RSF1, RSKR, RSL1D1, RSL24D1, RSPH14, RSPH4A, RSPH9, RSPO2, RSPO3, RSPRY1, RSRC1, RSRC2, RSRP1, RTBDN, RTEL1, RTEL1-TNFRSF6B, RTF1, RTF2, RTKN, RTKN2, RTL1, RTL10, RTL8A, RTN1,
RTN2, RTN3, RTN4, RTN4IP1, RTN4R, RTN4RL1, RTN4RL2, RTP1, RTP4, RTRAF, RTTN, RUBCN, RUBCNL, RUFY1, RUFY2, RUFY3, RUFY4, RUNDC1, RUNDC3B, RUNX1, RUNX1T1, RUNX2, RUNX3, RUSC1, RUSC2,
RUSF1, RUVBL1, RUVBL2, RWDD1, RWDD2B, RWDD3, RXFP3, RXRA, RXRB, RXRG, RXYLT1, RYBP, RYK, RYR1, RYR2, RYR3, S100A10, S100A11, S100A12, S100A13, S100A16, S100A2, S100A3, S100A4, S100A5,
S100A6, S100A7, S100A7A, S100A7P3, S100A8, S100A9, S100B, S100P, S100PBP, S100Z, S1PR1, S1PR2, S1PR3, S1PR5, SAA2, SAA2-SAA4, SAAL1, SACK1A, SACK1B, SACK1C, SACK1F, SACK1H, SACM1L, SAE1, SAFB,
SAFB2, SAG, SALL2, SAMD11, SAMD12, SAMD13, SAMD14, SAMD15, SAMD3, SAMD4A, SAMD4B, SAMD5, SAMD8, SAMHD1, SAMM50, SAMTOR, SAP130, SAP30, SAP30BP, SAP30L, SAPCD1, SAR1A, SAR1B, SARAF, SARDH,
SARM1, SARNP, SARS1, SARS2, SART3, SASH1, SAT2, SATB1, SATB2, SAV1, SAXO1, SAXO2, SAXO5, SAXO6, SAYSD1, SBDS, SBF1, SBF2, SBK1, SBK2, SBNO2, SBSPON, SC5D, SCAF4, SCAF8,
SCAI, SCAMP1, SCAMP2, SCAMP3, SCAMP4, SCAMP5, SCAND1, SCAND3, SCAP, SCAPER, SCARA3, SCARA5, SCARB1, SCARB2, SCARF1, SCARF2, SCCPDH, SCD, SCD5, SCFD1, SCFD2, SCG3, SCG5, SCGB1A1, SCGB1D1,
SCGB1D2, SCGB1D4, SCGB2A1, SCGB2A2, SCGB2B2, SCGB3A1, SCGN, SCHIP1, SCIN, SCLT1, SCLY, SCMH1, SCML1, SCML2, SCML4, SCN2B, SCN3B, SCN4B, SCN5A, SCN7A, SCN8A, SCN9A, SCNM1, SCNN1A, SCNN1B,
SCNN1G, SCO1, SCPEP1, SCRIB, SCRN1, SCRN2, SCRN3, SCTR, SCUBE1, SCUBE2, SCUBE3, SCYL1, SCYL2, SCYL3, SDAD1, SDC1, SDC2, SDC3, SDCBP, SDCBP2, SDCCAG8, SDE2, SDF2, SDF2L1, SDF4,
SDHA, SDHAF2, SDHAF3, SDHB, SDHC, SDHD, SDK1, SDK2, SDR16C5, SDR42E1, SDS, SDSL, SEC11A, SEC13, SEC14L1, SEC14L4, SEC14L5, SEC16A, SEC16B, SEC22A, SEC22B, SEC22C, SEC23A, SEC23IP, SEC24A,
SEC24B, SEC24C, SEC24D, SEC31A, SEC31B, SEC61A1, SEC61A2, SEC61B, SEC61G, SEC62, SEC63, SECISBP2, SECISBP2L, SEH1L, SEL1L, SEL1L2, SEL1L3, SELE, SELENBP1, SELENOF, SELENOH, SELENOI, SELENON, SELENOP, SELENOS,
SELENOT, SELENOV, SELENOW, SELP, SELPLG, SEM1, SEMA3B, SEMA3C, SEMA3E, SEMA3F, SEMA4A, SEMA4B, SEMA4C, SEMA4D, SEMA4F, SEMA4G, SEMA5A, SEMA5B, SEMA6A, SEMA6B, SEMA6C, SEMA6D, SEMA7A, SENP1, SENP2,
SENP3, SENP5, SENP6, SENP8, SEPHS1, SEPSECS, SEPTIN1, SEPTIN10, SEPTIN12, SEPTIN2, SEPTIN3, SEPTIN4, SEPTIN5, SEPTIN7, SEPTIN8, SEPTIN9, SERAC1, SERBP1, SERF2, SERGEF, SERHL2, SERINC2, SERINC3, SERINC4, SERINC5,
SERP1, SERP2, SERPINA1, SERPINA11, SERPINA3, SERPINA5, SERPINA6, SERPINB1, SERPINB2, SERPINB5, SERPINB6, SERPINB9, SERPINC1, SERPIND1, SERPINE1, SERPINE2, SERPINF1, SERPING1, SERPINH1, SERPINI1, SERTAD2, SERTAD3, SERTAD4, SESN1, SESN3,
SESTD1, SET, SETD1A, SETD2, SETD3, SETD4, SETD5, SETD6, SETD9, SETDB1, SETDB2, SETMAR, SETX, SEZ6, SEZ6L2, SF1, SF3A1, SF3A3, SF3B1, SF3B2, SF3B3, SF3B4, SF3B5, SF3B6, SFI1,
SFMBT1, SFMBT2, SFN, SFPQ, SFR1, SFRP1, SFRP2, SFSWAP, SFT2D1, SFT2D2, SFT2D3, SFTA2, SFTPA1, SFTPA2, SFTPB, SFTPC, SFXN1, SFXN2, SFXN3, SFXN4, SFXN5, SGCA, SGCB, SGCD, SGCE,
SGF29, SGIP1, SGK1, SGK2, SGK3, SGMS1, SGMS2, SGO1, SGO2, SGPL1, SGPP1, SGSH, SGSM1, SGSM2, SGSM3, SGTA, SGTB, SH2B1, SH2B2, SH2B3, SH2D2A, SH2D3A, SH2D3C, SH2D6, SH2D7,
SH3BGR, SH3BGRL2, SH3BP2, SH3BP4, SH3BP5, SH3BP5L, SH3GL1, SH3GL2, SH3GL3, SH3GLB1, SH3GLB2, SH3KBP1, SH3PXD2A, SH3RF1, SH3RF2, SH3RF3, SH3TC1, SH3TC2, SH3YL1, SHANK2, SHARPIN, SHBG, SHC1, SHC3, SHC4,
SHCBP1, SHCBP1L, SHD, SHE, SHF, SHFL, SHH, SHISA3, SHISA5, SHISA6, SHISA7, SHISA8, SHISA9, SHISAL2A, SHISAL2B, SHKBP1, SHLD1, SHLD2, SHLD3, SHMT1, SHMT2, SHOC1, SHOC2, SHOX, SHOX2,
SHPK, SHPRH, SHROOM1, SHROOM3, SHTN1, SIAE, SIAH1, SIAH2, SIDT1, SIDT2, SIGIRR, SIGLEC10, SIGLEC11, SIGLEC15, SIGLEC6, SIGLEC7, SIGLEC8, SIGLEC9, SIGLECL1, SIGMAR1, SIK2, SIK3, SIKE1, SIL1, SIM1
